GO term: oxidoreductase activity, acting on the CH-CH group of donors
Species: Aspergillus nidulans FGSC A4
Database: Gene Ontology annotations
Description: Catalysis of an oxidation-reduction (redox) reaction in which a CH-CH group acts as a hydrogen or electron donor and reduces a hydrogen or electron acceptor.
Identifier: GO:0016627
Parent terms: is a oxidoreductase activity
Child terms with annotated genes: succinate dehydrogenase activity (6); dihydroorotate dehydrogenase activity (1); oxidoreductase activity, acting on the CH-CH group of donors, NAD or NADP as acceptor (32); oxidoreductase activity, acting on the CH-CH group of donors, oxygen as acceptor (4); oxidoreductase activity, acting on the CH-CH group of donors, quinone or related compound as acceptor (3); oxidoreductase activity, acting on the CH-CH group of donors, with a flavin as acceptor (16); protoporphyrinogen oxidase activity (1)
Aspect: molecular function
Evidence codes: IEA electronic annotation

Genes annotated directly: enables, IEA (22):
ANIA_00824, ANIA_01699, ANIA_01968, ANIA_02264, ANIA_02762, ANIA_02916, ANIA_03239, ANIA_03880, ANIA_04071, ANIA_04688, ANIA_05270, ANIA_05287, ANIA_05909, ANIA_06394, ANIA_06752, ANIA_06755, ANIA_06761, ANIA_06765, ANIA_07320, ANIA_09162, ANIA_10834, apdG

Further genes annotated to more specific terms (32):
ANIA_00895, ANIA_00956, ANIA_01548, ANIA_02404, ANIA_02608, ANIA_02682, ANIA_02967, ANIA_05178, ANIA_05959, ANIA_06133, ANIA_06710, ANIA_06817, ANIA_07199, ANIA_07770, ANIA_07856, ANIA_07873, ANIA_08967, ANIA_09401, ANIA_09408, dus3, erg24B, erg4, erg4A, frdA, hem13,
hem14, hxnT, osm1, pkiC, sdh2, stcK, swtcG
